# DR-4004

Organism: Homo sapiens
Source: Probes & Drugs

Targets (7):
- DRD2 (dopamine receptor D2): biochemical pActivity 6.98
- HTR1A (5-hydroxytryptamine receptor 1A): biochemical pActivity 6.77; cellular pActivity 6.77
- HTR2A (5-hydroxytryptamine receptor 2A): biochemical pActivity 7.01
- HTR2B (5-hydroxytryptamine receptor 2B): biochemical pActivity 7.01
- HTR2C (5-hydroxytryptamine receptor 2C): biochemical pActivity 7.01
- HTR6 (5-hydroxytryptamine receptor 6): biochemical pActivity 6.28
- HTR7 (5-hydroxytryptamine receptor 7): antagonist; biochemical pActivity 8.7; cellular pActivity 8.68
